ATPase dependent transmembrane transport complex
Homo sapiens, Harmonizome dataset GO Cellular Component Annotations 2023

A transmembrane protein complex that functions in ATPase dependent active transport across a membrane. (Gene Ontology, GO_0098533)

Link: http://amigo.geneontology.org/amigo/term/GO:0098533
Set type: cellular component
Association: gene-cellular component associations from curated gene annotations
Measurement: association by literature curation

Genes (7):
ABCA2, ABCB6, ABCB8, ABCD4, ABCG5, ABCG8, SLC9A1
